Organism: Caenorhabditis elegans
Source: Alliance of Genome Resources disease annotations
Evidence codes: IEA electronic annotation

Associated genes (1):
- lpl-1 (Octanoyl-): implicated via orthology, IEA based on LIPT2 (Hsa)

Disease: neonatal severe encephalopathy with lactic acidosis and brain abnormalities
A mitochondrial metabolism disease characterized by onset at birth of progressive encephalopathy with little or no psychomotor development and brain abnormalities, including cerebral atrophy, cysts, and white matter abnormalities, associated with increased serum lactate that has material basis in compound heterozygous mutation in the LIPT2 gene on chromosome 11q13.
Identifier: DOID:0070752
Synonyms: lipoyl transferase 2 deficiency; lipoyltransferase 2 deficiency; LIPT2D; LIPT2-related condition; NELABA
Parent terms: is a autosomal recessive disease; is a mitochondrial metabolism disease; is a brain disease
